Disease: Li-Campeau Syndrome
Species: Homo sapiens
Database: Rat Genome Database disease ontology annotations
Description: An autosomal recessive syndromic neurodevelopmental disorder characterized by global developmental delay with impaired intellectual development, dysmorphic facial features, hypothyroidism, and variable abnormalities of the cardiac and genital systems. Caused by homozygous or compound heterozygous mutation in the UBR7 gene on chromosome 19q32. (OMIM)
Identifier: DOID:9003293
Synonyms: LICAS
Parent terms: is a intellectual disability; is a hypothyroidism; is a Facies; is a Developmental Disabilities
Evidence codes: IAGP association of genotype and phenotype

Genes annotated directly (1):
- UBR7 (ubiquitin protein ligase E3 component n-recognin 7): IAGP from ClinVar; IAGP from OMIM; IAGP from ClinVar PMID:25741868; 1 more
